Gene list: CEBPA-DT
Species: Homo sapiens
Database: Enrichr library lncHUB lncRNA Co-Expression
Set type: genes whose expression correlates most with the named gene across public RNA-seq samples
Resource: https://amp.pharm.mssm.edu/lnchub/

Genes (100):
NPB, MGMT, FAAH, ZNF524, MTHFS, TCEA3, SMLR1, MOGAT3, GALT, F7, F12, F2, AGXT, GLYCTK, SDHAF1, ADI1, FRAT1, PROC, ECHS1, GAMT, ITIH1, AHSG, SELENOO, DUS1L, REEP6,
XYLB, A1BG, ST20-MTHFS, LSMEM2, APOC2, GCAT, APOA2, PLPP6, COQ6, HSPB9, APOH, ACAA1, BDH1, ZNF511-PRAP1, OXER1, TST, DCXR, AQP11, PLA2G12B, SYNE4, MTARC1, HACL1, SLC43A1, SLC25A10, APOC1,
GJB1, TM7SF2, CCL15, DDT, GALK1, APOA1, MMAB, SEMA4G, MLXIPL, MGST2, APOC4-APOC2, PCYT2, PXMP2, HDDC3, PLIN5, SERPIND1, DDTL, ZNF563, ASGR1, SLC38A3, ETFB, CENPX, MPST, SORD, RPP25L,
ALB, CEBPA, IFRD2, CACFD1, TRAPPC6A, PAQR9, ZNF444, PAOX, GOLT1A, PRAP1, FUOM, SLC33A2, MPND, HPN, MPC2, TXNRD2, STAP2, SMCO4, AMBP, ITIH3, VTN, TMEM141, CHST13, RBP4, C2orf72
